Nevi and Melanomas
Homo sapiens, Enrichr library DisGeNET

Set type: genes associated with a disease
Resource: https://www.disgenet.org

Genes (14):
- SKP2 (S-phase kinase associated protein 2)
- KIT (KIT proto-oncogene, receptor tyrosine kinase)
- PAX3 (paired box 3)
- BRAF (B-Raf proto-oncogene, serine/threonine kinase)
- BAP1 (BRCA1 associated deubiquitinase 1)
- EIF4E (eukaryotic translation initiation factor 4E)
- MIR205 (microRNA 205)
- APAF1 (apoptotic peptidase activating factor 1)
- TP53 (tumor protein p53)
- PDLIM7 (PDZ and LIM domain 7)
- PTEN (phosphatase and tensin homolog)
- EIF2S1 (eukaryotic translation initiation factor 2 subunit alpha)
- RAF1 (Raf-1 proto-oncogene, serine/threonine kinase)
- CCND1 (cyclin D1)
